H3K36me3_CD3 Primary Cells
Homo sapiens, Harmonizome dataset Roadmap Epigenomics Histone Modification Site Profiles

Set type: histone modification site profile
Association: gene-histone modification site profile associations by modification of histone near gene in cell or tissue
Measurement: histone DNA-binding by ChIP-seq

Genes (82):
LOC653160 GP1BA GK3 TSPYL6 RIN1 MIR4653 APBA2 STPG4 SNORD4A MIR103A1 TFAP2E MIR593 FAM174C FBXO22-AS1 MIR23A BPIFB2 MIR1286 TP53TG5 LINC00852 SCAPER MIR24-2 LOC728024 TNFRSF25 TGFB1 GSDMD
ZMYND10 DYRK1B LTB4R2 ZMAT2 SNORD42A KCNK7 SNORD88A A1BG-AS1 SH3BP2 MYOM1 MIR4439 DEF6 SNORA54 SNHG9 SNORD53 RIC8A SNORD66 CATSPERQ MIR643 TSSK4 FBXW7 UTP14C LINC00174 RAB25 MIR27A
HPR GZMM HIGD1C ABHD16B ITPRIP SNORA56 NBPF10 GVINP1 SNORA55 SPHAR SERINC5 SCARNA20 MIR553 ZNF654 SNORD97 DYNLT4 ANKMY1 ACER1 CYP26C1 PRR4 SNORD88B MIR103B1 MIR23AHG RPS27A ARID5A
MIR4743 HUS1B MIR1205 MIR3605 LOC399715 SNORA78 MIR671
